# MP_ABNORMAL_OROPHARYNX_MORPHOLOGY

Organism: Mus musculus
Source: MSigDB 2026.2.Mm, Mammalian Phenotype Ontology

any structural anomaly of the portion of the pharynx that lies between the soft palate and the upper edge of the epiglottis

Members (6):
- Arb2a (ARB2 cotranscriptional regulator A)
- Chrd (chordin)
- Lamb3 (laminin, beta 3)
- Nkx2-3 (NK2 homeobox 3)
- Pgap1 (post-GPI attachment to proteins 1)
- Twsg1 (twisted gastrulation BMP signaling modulator 1)

Exact source: MP:0002252
